Organism: Mus musculus
Source: Enrichr library Allen Brain Atlas 10x scRNA 2021
Set type: marker genes of a cell type
Resource: https://portal.brain-map.org/

Up-regulated or higher (1028):
1600010M07Rik, 1600014C10Rik, 2300009A05Rik, 2310009B15Rik, 2410002F23Rik, 2700049A03Rik, 2900026A02Rik, 4833439L19Rik, 4921511C10Rik, 4921524J17Rik, 4930556J24Rik, 4933431E20Rik, 5730409E04Rik, 5730455P16Rik, A430005L14Rik, Aamdc, Abce1, Abhd17b, Abl2, Acap3, Acbd5, Ackr1, Acp2, Actr10, Acvr1,
Acyp2, Adam11, Add3, Adprh, ADSS, Agap2, Agk, Ago1, Agpat3, Agrn, Ahctf1, Ahdc1, AI314180, Aip, Ak4, Akap13, Aldh3a2, Alg10, Alg11, Amer2, Amfr, Amz2, Anapc16, Anapc4, Anapc5,
Angel2, Ankib1, Ankmy2, Ankrd10, Ankrd13b, Anks3, Anp32b, Anxa7, Ap1b1, Ap1g1, Ap2a1, Ap3b1, Ap3b2, Ap3m1, Ap3m2, Api5, Aqp11, Arcn1, Arel1, Arhgap15, Arhgef17, Arhgef2, Arhgef25, Arhgef26, Arid2,
Arl14ep, Armc8, Armcx3, Arnt, Arrb2, Arvcf, Asb8, Ascc2, Asphd2, Asxl1, Atg4c, Atg9a, Atl3, Atosa, Atp2b3, Atp5f1c, Atp5mk, Atxn3, AU040320, Auh, Aup1, B230217C12Rik, B4galnt1, B4galnt4, Bag4,
Bax, Baz2a, BC003331, Bcap29, Bicc1, Bicra, Bloc1s2, Bmi1, Bnip3, Bod1, Bok, Bola2, Bola3, Borcs5, Borcs7, Bpgm, Brap, Brd9, Brsk2, Brwd3, Bscl2, Btbd2, Btbd7, C9orf72, Ca4,
Cables2, Cabp7, Cachd1, Cacna2d4, Cacul1, Calcoco1, Camkk1, Caml, Camta2, Cand1, Capn5, Capn7, Capns1, Carf, Carmil2, Casd1, Caskin1, Cbfa2t2, Cblb, Cbll1, Ccbe1, Ccdc107, Ccdc32, Ccdc71l, Ccdc85b,
Ccdc92, Ccnd2, Ccnl2, Ccser2, Cct7, Cd2bp2, Cdadc1, Cdc123, Cdc16, Cdc27, Cdc40, Cdc42se1, Cdc73, Cdk2ap2, Cdkn1b, Celsr3, Cep170, Cep20, Cep78, Cep85l, Cggbp1, Chd2, Chd4, Chmp5, Chmp6,
Chordc1, Chpf2, Chst10, Chst2, Chtf8, Cisd3, Clec16a, Clint1, Clip2, Clk1, Clk4, Clptm1, Cnih1, Cnnm2, Cnnm3, Cnot12, Cnot2, Cnot3, Cntnap1, Coa5, Commd3, Commd6, Commd8, Cop1, Cope,
Copg2, Coprs, Cops2, Cops7a, Cops8, Cpeb1, Cpne6, Cpox, Cpt1c, Crcp, Crebzf, Crls1, Crtc1, Cse1l, Csnk1d, Csnk1g2, Csnk2a1, Csnk2a1-ps3, Cstf2t, Ctdsp2, Ctr9, Cttn, Ctxn2, Cul1, Cul5,
Cyfip1, CYHR1, Cyth1, D030056L22Rik, D630045J12Rik, Dad1, Dagla, Dalrd3, Dars1, Dcaf12l1, Dcaf8, Dcakd, Dclk2, Dctn1, Dctn2, Ddhd2, Ddi2, Ddost, Ddx3y, Deaf1, Derl1, Derl2, Desi1, Dgke, Dhcr7,
Dhdds, Dhx30, Dhx33, Dhx36, Dipk1a, Dmwd, Dnaaf10, Dnaja4, Dnajc16, Dnajc18, Dnajc3, Dop1b, Dpf3, Dpm2, Dpp8, Dr1, Dstyk, Dusp11, Dut, E2f3, Eed, Eef1b2, Ehd1, Ehmt1, Eif3e,
Eif3i, Eif3k, Eif4b, Elavl1, Elmo2, Elovl4, Elp2, Elp3, Emc9, Eml4, Eno1, Enox2, Entrep3, Eny2, Nbl1, Epdr1, Epn2, Ercc6, Erg28, Ermp1, Etf1, Evc2, Exd2, Exosc1, Ezh1,
Faah, Fam117b, Fam133b, Fam13c, Fam171a2, Fam20b, Fam217b, Fam220a, Fam229b, Fasn, Fastk, Fbxl15, Fbxl18, Fbxl20, Fbxl5, Fbxo36, Fbxo38, Fbxo41, Fbxo45, Fech, Fgfr1, Fig4, Fkbp1b, Fkrp, Fktn,
Flnb, Flot1, Flot2, Flrt3, Fnbp1, Focad, Foxj3, Foxk2, Foxn2, Fxr1, Gabpb1, Gal3st3, Galnt1, Ganab, Garem1, Gas2l1, Gatd3a, Gdap2, Gdpd1, Gfra4, Gga3, Ggt7, Glo1, Glrx3, Gm10501,
Gm14295, Gm14305, Gm14703, Gm15965, Gm21992, GM26551, GM26745, Gm44151, Gm45435, Gm48166, Gm8186, Gna11, Gnai3, Golga3, Golm1, Gon4l, Gopc, Gorasp2, Gpatch1, Gpbp1, Gpbp1l1, Gpc1, Gpkow, Gpr155, Gpr45,
Gps1, Gpt2, Grik4, Grk2, Gtf2f2, Gtpbp4, Gtpbp8, Gsr, Gyg1, H1f10, Hapln4, Hat1, Hdlbp, Hectd1, Hexim1, Hnrnpm, Hspa13, Hspd1, Htatsf1, Idh3g, Iffo1, Ifngr2, Ift80, Imp3, Ikbkg,
Il34, Ilf2, Immp2l, Ino80d, Inpp5k, Insig2, Ints3, Ints6, Ip6k2, Ipo11, Ipo7, Irak1, Ist1, Itpk1, Ivd, Jkamp, Jmy, Kansl3, Kat2a, Kbtbd11, Kcna1, Kcnc3, Elk1, Kcnk1, Kcns2,
Kctd3, Kctd4, Kdm2b, Kdm4b, Kifbp, Klhdc2, Klhl12, Klhl22, Klhl23, Klhl26, Kmt2d, Kndc1, Kpna4, Kpnb1, Kri1, Krt10, Krtcap2, Lamtor4, Laptm4a, Larp4, Leprotl1, Letmd1, Lifr, Limd2, Lin37,
Lin7b, Lin7c, Lman2l, Lmtk3, Lnpk, Lrig2, Lrp6, Lrpprc, Lrrc20, Lrrc28, Lrrc57, Lrrc8d, Lrrn2, Lrrn3, Lsm11, Lsm8, Ltap1, Lurap1l, Lypla2, Lyst, Lztr1, Macroh2a1, Maf1, Magee1, Maneal,
Manf, Map2k2, Map3k19, Map3k4, Map4k4, Marchf7, Maz, Mbd3, Mboat2, Mcts1, Mdh2, Mdp1, Med13, Med16, Med25, Memo1, Mettl15, Mettl23, Mfhas1, Mfsd11, Mfsd12, Mgat4a, Mgat4b, Mier2, Mindy3,
Mkrn1, Mlxip, Mmd2, Mocs2, Morc3, Mpdz, Mpnd, Mpv17l, Mrpl33, Mrpl41, Mrpl42, Mrpl48, Mrpl52, Mrps18a, Msmo1, mt-Atp8, Mtfp1, Mthfsl, Mtif2, Mtln, Mtmr12, Mtmr3, Mtmr4, Mturn, Myef2,
Myh14, Myo5b, Naa15, Naa30, Naa38, Nampt, Napa, Napepld, Nck2, Ncoa4, Ncor2, Drg1, Ndufa1, Ndufa3, Ndufaf8, Ndufb11, Ndufb2, Ndufb8, Ndufs2, Ndufv2, Nectin1, Nectin3, Neu1, Neurl1a, Nrf1,
Nfkb1, Nicn1, Nif3l1, Nob1, Noc2l, Nol4l, Nol6, Nono, Nop53, Nr2c2ap, Nr4a3, Sf1, Nsmaf, Nsun2, Nudt16l1, Numa1, Numbl, Nvl, Nxf1, Ogfod2, Orai2, Orai3, Orc4, Ormdl3, Osbpl11,
Otud4, P4ha1, Pabpc1, Pabpc4, Panx2, Paqr3, Paqr9, Parp6, Parp8, Parva, Paxbp1, Paxip1, Pbx2, Pcbp1, Pcdh1, Pcgf3, Pcnx1, Pcyox1, Pcyt1b, Pcyt2, Pdia4, Pdia6, Pdk2, Pdk3, Pds5a,
Pdss2, Pet100, Pfkfb2, Pfkfb3, Pfkl, Pfkm, Pgam5, Pgap4, Pgrmc2, Pgs1, Phkb, Phospho2, Pi4k2a, Picalm, Pigq, Pigyl, Pip4k2c, Pithd1, Pitpnb, Pla2g12a, Plekha1, Plekha3, Plekhg5, Plxna1, Pmm1,
Pnpla7, Pnpt1, Poldip2, Polr2a, Polr2i, Polr2j, Polr2k, Polr3k, Pomk, Porcn, Ppfia3, Ppfia4, Ppib, Ppil2, Ppil4, Ppp1r13b, Ppp1r14c, Ppp1r21, Ppp2r3a, Ppp2r3c, Ppp4r3b, Ppp6r1, Ppp6r2, Ppp6r3, Prdm8,
Prkaa1, Prkab2, Prpf19, Prpf40a, Prpf4b, Prps1, Prr12, Prr14l, Prss36, Prxl2b, Psen1, Psma1, Psma3, Psmb4, Psmb5, Psmb7, Psmd14, Psmd5, Psme3, Ptov1, Ptpn11, Ptpn3, Puf60, Pwwp2a, Pxdn,
Pygb, Qsox2, Rab18, Rab21, Rab24, Rab2b, Rab30, Rab39b, Rab3ip, Rab5c, Rab5if, Rad52, Rae1, Ralgds, Ralgps2, Ranbp3, Rap1a, Rapgef1, Rasa1, Rasd2, Rasl10b, Rbbp5, Rbbp7, Rbm27, Rbm4b,
Rbm5, Rbmx, Rcor3, Reps1, Rerg, Rev1, Rexo2, Rexo4, Rgs11, Ric3, Ripor1, Rnf111, Rnf115, Rnf123, Rnf128, Rnf182, Rnf41, Rnf44, Rnf6, Rnft2, Rpe, Rpl15, Rpl31, Rpl36al, Rpl7a,
Rpp21, Rps13, Rps15a, Rps2, Rps6kb1, Rps6kl1, Rraga, Rrn3, Rsl1d1, Rsl24d1, Ryk, Sacs, Samm50, Sap18, Sar1b, Sarnp, Saysd1, Sbf1, Sc5d, Scaf1, Scaf4, Scand1, Scap, Scfd1, Sdhaf4,
Sec11c, Sec14l2, Sec16a, Sec22b, Sec61a1, Seh1l, Sema4f, Sema6b, Septin6, Serf1, Serp1, Serpinb6a, Sfswap, Sgf29, Sgms1, Sgsm2, Sh3bp5, Sh3d19, Sh3gl1, Sh3glb2, Sh3pxd2a, Shc2, Shoc2, Shprh, Sin3b,
Sipa1l3, Skida1, Slc17a5, Slc25a42, Slc2a6, Slc35e3, Slc35h1, Slc36a4, Slc37a3, Slc4a7, Slc50a1, Slc68a1, Slc6a15, Slc9a1, Slf2, Slit1, Slmap, Smad4, Smarca5, Smarcd3, Smc6, Smim15, Snd1, Snhg20, Snn,
Snrnp25, Snrpa, Snta1, Snw1, Snx13, Snx2, Socs2, Sp3, Spast, Spcs1, Speg, Spns2, Spryd3, Spryd7, Sptb, Src, Srp72, Srr, Srsf10, Srsf6, Srsf9, Ssb, Ssbp1, Ssbp4, Ssr3,
Ssrp1, Ssx2ip, St6galnac6, St7l, Stard3nl, Stard7, Stim2, Stk4, Stoml1, Strap, Strip1, Stx16, Suclg1, Sufu, Sugt1, Supt6, Susd6, Svip, Sycp3, Synrg, Syt14, Syt3, Syvn1, Taf1d, Tax1bp1,
Tbata, Tbc1d10b, Tbc1d14, Tbc1d15, Tbc1d22a, Tbc1d2b, Tbcel, Tbck, Tceal3, Tceal6, Me1, Tcp1, Tcta, Tead1, Tecpr1, Tent4a, Tent4b, Terf2ip, Tfdp1, Tgfbr3, Thap12, Thrap3, Thsd4, Thyn1, Tial1,
Timcc, Timm29, Timmdc1, Tmcc2, Tmed4, Tmed7, Tmem120b, Tmem127, Tmem135, Tmem151b, Tmem160, Tmem167b, Tmem201, Tmem242, Tmem25, Tmem250, Tmem33, Tmem59l, Tmem63b, Tmem80, Tmem8b, Tmem9, Tmub2, Tnfrsf21, Tnk2,
Tomm34, Tor1a, Tor1aip2, Tor1b, Tpst1, Trabd, Traf3, Trak2, Trappc1, Trappc10, Trappc12, Trappc2, Trim28, Trim41, Trim46, Trmt13, Trpc4ap, Trpm7, Trps1, Trub2, Tsc2, Tspan17, Ttc5, Ttc8, Tubg2,
Tug1, Txlna, Txnrd2, Tyw1, U2af2, U2surp, Uba2, Uba1, Ubald1, Ubald2, Ubap2, Ubap2l, Ube2a, Ube2d1, Ube2g2, Ube2j1, Ube2q1, Ube2q2, Ube2v2, Ube2z, Ube4a, Ubl4a, Ulk1, Unc5a, Upf1, Upf2,
Upf3a, Uqcrfs1, Usf2, Uso1, Usp12, Usp14, Usp20, Usp45, Usp48, Usp5, Uxs1, Vamp1, Vbp1, Vcp, Vcpip1, Vdac3, Vma21, Vps13c, Vps26b, Vps26c, Vps4b, Vps53, Wapl, Washc4, Wdr1,
Wdr12, Wdr13, Wdr37, Wdr43, Wdr45b, Wdr59, Wdr83os, Wdtc1, Wipi2, Wscd1, Wscd2, Wwp2, Xbp1, Xpnpep1, Yipf5, Yme1l1, Yod1, Ypel4, Ypel5, Ythdf3, Yy1, Zbtb11, Zc3h12b, Zc3h7a, Zcchc14,
Zdhhc13, Zdhhc7, Zfand6, Zfp207, Zfp277, Zfp280d, Zfp292, Zfp445, Zfp507, Zfp609, Zfp652, Zfp771, Zfp81, Zfp810, Zfp811, Zfp871, Zfp91, Zfta, Zfyve27, Zmiz2, Zmym1, Zmym2, Zmym5, Znhit1, Zranb1,
Zscan18, Zscan26

Down-regulated or lower (15):
Pcdh15, Marcks, Kcnh7, Arhgap26, Cntn5, Slc6a1, B230209E15Rik, Ldb2, A230006K03Rik, Tenm1, Mef2c, Nap1l5, Agbl4, Prox1, Ntm

Gene set: Mouse 299 CA3
